# Creb1

Organism: Mus musculus
Source: miEAA, NPInter mature

microRNAs (2):
mmu-miR-10b-3p, mmu-miR-10a-3p
